# positive regulation of cell fate specification

Organism: Mus musculus
Source: Gene Ontology annotations
Aspect: biological process
Evidence codes: IMP mutant phenotype; ISO sequence orthology

Any process that activates or enables a cell to adopt a specific fate.

Genes annotated directly (3):
- Fgf2 (fibroblast growth factor 2): acts upstream of or within, ISO PMID:18635606
- Gfi1 (growth factor independent 1 transcription repressor): acts upstream of or within, IMP (positively regulates cell fate specification) PMID:16230531
- Pax6 (paired box 6): involved in, ISO

Further genes annotated to more specific terms (1):
Wnt3a

Identifier: GO:0042660
Synonyms: up regulation of cell fate specification; up-regulation of cell fate specification; upregulation of cell fate specification
Parent terms: is a positive regulation of cell fate commitment; is a regulation of cell fate specification
Regulates: positively regulates cell fate specification
Child terms with annotated genes: positive regulation of mesodermal cell fate specification (1)
